# phosphorylase kinase activity

Organism: Canis lupus familiaris
Source: Gene Ontology annotations
Aspect: molecular function
Evidence codes: IBA biological aspect of ancestor; IEA electronic annotation

Catalysis of the reaction: 4 ATP + 2 phosphorylase b = 4 ADP + phosphorylase a.

Genes annotated directly (2):
- PHKG1 (phosphorylase kinase catalytic subunit gamma 1): enables, IEA
- PHKG2 (phosphorylase kinase catalytic subunit gamma 2): enables, IEA; IBA

Identifier: GO:0004689
Synonyms: phosphorylase kinase, intrinsic catalyst activity
Parent terms: is a calcium/calmodulin-dependent protein kinase activity
